Organism: Homo sapiens
Source: DSigDB
Evidence: approved drug, PubChem bioassay activity

Targets (2):
- GRIN2A (glutamate ionotropic receptor NMDA type subunit 2A)
- SIGMAR1 (sigma receptor chaperone 1)

Compound: Dextromethorphan hydrobromide
